Relations of Homo sapiens CASQ1 in curated interaction databases, through Pathway Commons

CASQ1 interacts with DVL2 (BioGRID) [PMID 34299191]; GAS2L2 (IntAct) [PMID 32296183]; ILKAP (IntAct/BioGRID) [PMID 28330616]; PCNA (IntAct) [PMID 26030842]; TRDN (BioGRID) [PMID 24325401].